# PMC4701060 F1

Organism: Homo sapiens
Source: Enrichr library PFOCR Pathways 2023
Set type: genes read from a pathway figure of a published paper
Resource: https://pfocr.wikipathways.org/

Genes (18):
TGFA, SRC, GRB2, TNF, JUN, APC, IGF1, EGF, FOS, CDK2, BAD, SMO, FYN, BAX, STAT3, MDM2, FADD, CDK4

Study: PMC4701060
